regulation of behavior
Canis lupus familiaris, Gene Ontology annotations

Any process that modulates the frequency, rate or extent of behavior, the internally coordinated responses (actions or inactions) of whole living organisms (individuals or groups) to internal or external stimuli.

Identifier: GO:0050795
Synonyms: regulation of behaviour
Parent terms: is a regulation of multicellular organismal process
Regulates: regulates behavior
Child terms with annotated genes: regulation of circadian sleep/wake cycle (8); positive regulation of behavior (9); negative regulation of behavior (5); regulation of feeding behavior (16); regulation of locomotor rhythm (1); regulation of grooming behavior (2); regulation of behavioral fear response (4)
Aspect: biological process
Evidence codes: IEA electronic annotation; ISS sequence or structural similarity

Genes annotated directly (1):
- CCL3 (chemokine (C-C motif) ligand 3): involved in, ISS

Genes annotated directly: involved in, IEA (6):
HOXA1, HTR1B, HTR1A, A0A8I3NAA7, HTR1D, HTR2B

Further genes annotated to more specific terms (31):
MTOR, ADRB1, GRP, STRA6, PYY, MC3R, LEPR, PTGDS, NR1D1, OPN3, NR4A3, PMCH, FAM237A, CFAP20, GHRL, APOE, NLGN1, DRD2, PER3, AGRP, NPY2R, CNTNAP4, QRFP, INS, MC4R,
GPR171, ADA, HCRTR2, GNAI1, SHANK3, UCN
